Organism: Homo sapiens
Source: DisGeNET, curated associations
Class: Disease or Syndrome

Associated genes (4):
- CHRNA4 (cholinergic receptor nicotinic alpha 4 subunit): score 0.30; CTD; 3 papers
- CHRNB2 (cholinergic receptor nicotinic beta 2 subunit): score 0.30; CTD; 1 papers
- SLC4A10 (solute carrier family 4 member 10): score 0.30; CTD; 1 papers
- KCNT1 (potassium sodium-activated channel subfamily T member 1): score 0.30; CTD; 1 papers

Disease: Epilepsy, Opercular
UMLS: C0393688
